# release from viral latency

Organism: Homo sapiens
Source: Gene Ontology annotations
Aspect: biological process
Evidence codes: IDA direct assay; NAS non-traceable author statement; TAS traceable author statement

The process by which a virus begins to replicate following a latency replication decision (switch).

Genes annotated directly (3):
- CREB3 (cAMP responsive element binding protein 3): involved in, TAS PMID:10623756
- HCFC1 (host cell factor C1): involved in, NAS PMID:10675337
- JUN (Jun proto-oncogene, AP-1 transcription factor subunit): involved in, IDA PMID:31341047

Identifier: GO:0019046
Parent terms: is a viral process; part of latent virus replication
